Abnormal Cytokine Secretion MP:0003009
Mus musculus, Enrichr library MGI Mammalian Phenotype Level 4 2024

Set type: genes associated with a phenotype
Resource: http://www.informatics.jax.org/

Genes (144):
- Il10 (interleukin 10)
- Ido1 (indoleamine 2,3-dioxygenase 1)
- Ctss (cathepsin S)
- Marchf7 (membrane associated ring-CH-type finger 7)
- Fcer2a (Fc receptor, IgE, low affinity II, alpha polypeptide)
- Atf2 (activating transcription factor 2)
- Mog (myelin oligodendrocyte glycoprotein)
- Tlr6 (toll-like receptor 6)
- Ptprc (protein tyrosine phosphatase receptor type C)
- Sema4a (sema domain, immunoglobulin domain (Ig), transmembrane domain (TM) and short cytoplasmic domain, (semaphorin) 4A)
- Nfil3 (nuclear factor, interleukin 3, regulated)
- Was (Wiskott-Aldrich syndrome)
- Pdcd1 (programmed cell death 1)
- Mapkapk2 (MAP kinase-activated protein kinase 2)
- Tmprss2 (transmembrane protease, serine 2)
- Txk (TXK tyrosine kinase)
- Pecam1 (platelet/endothelial cell adhesion molecule 1)
- Gnai2 (G protein subunit alpha i2)
- Ptpn13 (protein tyrosine phosphatase, non-receptor type 13)
- Tbk1 (TANK-binding kinase 1)
- Ifng (interferon gamma)
- Tril (TLR4 interactor with leucine-rich repeats)
- Nfkb1 (nuclear factor of kappa light polypeptide gene enhancer in B cells 1, p105)
- Tnf (tumor necrosis factor)
- Il9 (interleukin 9)
- Ifih1 (interferon induced with helicase C domain 1)
- Peli1 (pellino 1)
- Dusp10 (dual specificity phosphatase 10)
- Anxa5 (annexin A5)
- Lect2 (leukocyte cell-derived chemotaxin 2)
- Gpr34 (G protein-coupled receptor 34)
- Ccr2 (C-C motif chemokine receptor 2)
- Irak4 (interleukin-1 receptor-associated kinase 4)
- Cxcl9 (C-X-C motif chemokine ligand 9)
- Orai1 (ORAI calcium release-activated calcium modulator 1)
- Tnfrsf1a (tumor necrosis factor receptor superfamily, member 1a)
- Mif (macrophage migration inhibitory factor (glycosylation-inhibiting factor))
- Selp (selectin, platelet)
- Unc93b1 (unc-93 homolog B1, TLR signaling regulator)
- Eif2ak4 (eukaryotic translation initiation factor 2 alpha kinase 4)
- Tlr9 (toll-like receptor 9)
- Slamf1 (signaling lymphocytic activation molecule family member 1)
- Ephb6 (Eph receptor B6)
- Havcr1 (hepatitis A virus cellular receptor 1)
- Stat6 (signal transducer and activator of transcription 6)
- Lta (lymphotoxin A)
- Tlr2 (toll-like receptor 2)
- Mavs (mitochondrial antiviral signaling protein)
- Mmp28 (matrix metallopeptidase 28 (epilysin))
- Clec7a (C-type lectin domain family 7, member a)
- Tirap (toll-interleukin 1 receptor (TIR) domain-containing adaptor protein)
- Crlf2 (cytokine receptor-like factor 2)
- Def6 (differentially expressed in FDCP 6)
- Stk17b (serine/threonine kinase 17b (apoptosis-inducing))
- Bcl10 (B cell leukemia/lymphoma 10)
- Ahr (aryl-hydrocarbon receptor)
- Tbx21 (T-box 21)
- Mefv (Mediterranean fever)
- Birc3 (baculoviral IAP repeat-containing 3)
- Stx11 (syntaxin 11)
- Nod1 (nucleotide-binding oligomerization domain containing 1)
- Cabin1 (calcineurin binding protein 1)
- Dgkz (diacylglycerol kinase zeta)
- Nfkbib (nuclear factor of kappa light polypeptide gene enhancer in B cells inhibitor, beta)
- Cxcl10 (C-X-C motif chemokine ligand 10)
- Ms4a2 (membrane-spanning 4-domains, subfamily A, member 2)
- Nlrc4 (NLR family, CARD domain containing 4)
- Crh (corticotropin releasing hormone)
- Map3k8 (mitogen-activated protein kinase kinase kinase 8)
- Lat (linker for activation of T cells)
- Ppp3cb (protein phosphatase 3, catalytic subunit, beta isoform)
- Tlr4 (toll-like receptor 4)
- Nox1 (NADPH oxidase 1)
- Cxcr2 (C-X-C motif chemokine receptor 2)
- Il18rap (interleukin 18 receptor accessory protein)
- Ly9 (lymphocyte antigen 9)
- Tlr3 (toll-like receptor 3)
- Dusp14 (dual specificity phosphatase 14)
- Hpgds (hematopoietic prostaglandin D synthase)
- Stat4 (signal transducer and activator of transcription 4)
- Sh2d1a (SH2 domain containing 1A)
- Ticam1 (TIR domain containing adaptor molecule 1)
- Cd14 (CD14 antigen)
- Slc33a1 (solute carrier family 33 (acetyl-CoA transporter), member 1)
- Ltb4r1 (leukotriene B4 receptor 1)
- Il4 (interleukin 4)
- Zbtb32 (zinc finger and BTB domain containing 32)
- Mex3c (mex3 RNA binding family member C)
- Foxp3 (forkhead box P3)
- Ccr5 (C-C motif chemokine receptor 5)
- Ciita (class II transactivator)
- Tlr1 (toll-like receptor 1)
- Erap1 (endoplasmic reticulum aminopeptidase 1)
- Mapk8 (mitogen-activated protein kinase 8)
- Pdcd1lg2 (programmed cell death 1 ligand 2)
- Stim1 (stromal interaction molecule 1)
- Mapk3 (mitogen-activated protein kinase 3)
- Ighm (immunoglobulin heavy constant mu)
- Il22 (interleukin 22)
- Gfi1 (growth factor independent 1 transcription repressor)
- Nlrp3 (NLR family, pyrin domain containing 3)
- Nfkb2 (nuclear factor of kappa light polypeptide gene enhancer in B cells 2, p49/p100)
- Tlr5 (toll-like receptor 5)
- Tnfsf4 (tumor necrosis factor (ligand) superfamily, member 4)
- Cd274 (CD274 antigen)
- Smad3 (SMAD family member 3)
- Dusp2 (dual specificity phosphatase 2)
- Myd88 (myeloid differentiation primary response gene 88)
- Sgms1 (sphingomyelin synthase 1)
- Il4ra (interleukin 4 receptor, alpha)
- Litaf (LPS-induced TN factor)
- Ifnar1 (interferon (alpha and beta) receptor 1)
- Ptgdr2 (prostaglandin D2 receptor 2)
- Vipr2 (vasoactive intestinal peptide receptor 2)
- Rel (Rel proto-oncogene, NFKB subunit)
- Abcg1 (ATP binding cassette subfamily G member 1)
- Bcl3 (B cell leukemia/lymphoma 3)
- Pgr (progesterone receptor)
- Il15 (interleukin 15)
- Slc15a4 (solute carrier family 15, member 4)
- Lat2 (linker for activation of T cells family, member 2)
- Tnfaip3 (tumor necrosis factor, alpha-induced protein 3)
- Fyn (Fyn proto-oncogene, Src family tyrosine kinase)
- Nfkbiz (nuclear factor of kappa light polypeptide gene enhancer in B cells inhibitor, zeta)
- Fbxo11 (F-box protein 11)
- Lgals1 (lectin, galactose binding, soluble 1)
- Dusp1 (dual specificity phosphatase 1)
- Socs1 (suppressor of cytokine signaling 1)
- Pdcd4 (programmed cell death 4)
- Mir155 (microRNA 155)
- Mmp9 (matrix metallopeptidase 9)
- CCL13
- HLA-DQB1
- Tnfsf12 (tumor necrosis factor (ligand) superfamily, member 12)
- Map3k2 (mitogen-activated protein kinase kinase kinase 2)
- Ccr4 (C-C motif chemokine receptor 4)
- Fos (Fos proto-oncogene, AP-1 transcription factor subunit)
- Map4k1 (mitogen-activated protein kinase kinase kinase kinase 1)
- Spred1 (sprouty protein with EVH-1 domain 1, related sequence)
- Mpz (myelin protein zero)
- Peli2 (pellino 2)
- Prf1 (perforin 1 (pore forming protein))
- Ramp1 (receptor (calcitonin) activity modifying protein 1)
- Cd276 (CD276 antigen)
